Term: brain (part 1 of 2)
Species: Mus musculus
Database: TISSUES (Jensen lab), knowledge channel; confidence from 1 to 5
Description: 1: The portion of the vertebrate central nervous system that constitutes the organ of thought and neural coordination, includes all the higher nervous centers receiving stimuli from the sense organs and interpreting and correlating them to formulate the motor impulses, is made up of neurons and supporting and nutritive structures, is enclosed within the skull, and is continuous with the spinal cord through the foramen magnum. Also named encephalon. 2: A nervous center in invertebrates comparable in position and function to the vertebrate brain.
Identifier: BTO:0000142
Parent terms: part of central nervous system; part of head
Child terms with annotated genes: brain stem (213); forebrain (388); limbic system (225); embryonic brain (321)
Aspect: BrendaTissueOBO
Further genes annotated only to more specific terms: 411

Genes annotated directly: confidence 4, UniProtKB-RC (4736):
1600014C10Rik, 2310022B05Rik, 2510039O18Rik, 2700049A03Rik, 3110040N11Rik, 4833439L19Rik, 4930522H14Rik, 4933427D14Rik, Aagab, Aak1, Aarsd1, Aatf, Aatk, Abca2, Abca5, Abca6, Abca7, Abca8b, Abcb10, Abcb4, Abcb7, Abcb9, Abcc12, Abcc4, Abcc5,
Abcd2, Abhd16a, Abhd17a, Abhd17b, Abhd17c, Abhd3, Abhd4, Abhd6, Abhd8, Abi1, Abi2, Abi3, Abl1, Abl2, Ablim1, Ablim2, Ablim3, Abr, Abra, Abraxas2, Acan, Acbd6, Ache, Ackr3, Acly,
Acmsd, Acot11, Acot7, Acp7, Acsbg1, Acsf3, Acsl3, Acsl6, Actg1, Actl6b, Actr10, Actr1b, Actr3b, Acy1, Acyp1, Adad2, Adam11, Adam1b, Adam21, Adam22, Adam23, Adam33, Adamts20, Adamts5, Adamts7,
Adar, Adarb2, Adck1, Adcy1, Adcy10, Adcy2, Adcy3, Adcy5, Adcy6, Adcy8, Adcyap1r1, Add1, Add2, Adgra2, Adgrb1, Adgrb2, Adgrb3, Adgrd1, Adgrf2, Adgrg1, Adgrg7, Adgrl1, Adgrl2, Adgrl3, Adissp,
Adk, Adnp, Ado, Adprh, Adprm, Adra1a, Adra1d, Adra2a, Adrb1, Adrb3, Adss1, Aebp2, Afap1, Afap1l2, Afdn, Aff2, Aff4, Aftph, Agap1, Agap2, Agap3, Agbl3, Agfg2, Ago2, Ago3,
Agpat1, Agrn, Agtpbp1, Agtrap, Agxt2, Ahctf1, Ahcyl1, Ahdc1, Ahi1, Ahrr, Aida, Aifm3, Aip, Ajap1, Ajm1, Ak1, Ak2, Ak4, Ak5, Akap10, Akap12, Akap17b, Akap19, Akap5, Akap7,
Akap8, Akap9, Akirin2, Akr1b1, Akt3, Alcam, Aldh18a1, Aldh1b1, Aldh1l2, Aldoc, Alk, Alkbh7, Alpk1, Alpk3, Als2cl, Alyref, Amer2, Amigo1, Amot, Ampd2, Ampd3, Amph, Amt, Anapc2, Anapc5,
Angptl2, Ank1, Ank2, Ank3, Ankar, Ankfy1, Ankib1, Ankle2, Ankrd11, Ankrd13d, Ankrd26, Ankrd34b, Ankrd34c, Ankrd46, Ankrd6, Anks1b, Anln, Ano8, Antxr1, Anxa10, Anxa6, Aoc2, Ap1b1, Ap1g1, Ap1s1,
Ap1s2, Ap2a1, Ap2a2, Ap3b2, Ap3d1, Ap3m1, Ap3m2, Ap3s1, Ap3s2, Ap4b1, Ap4e1, Ap5b1, Apba1, Apba2, Apbb1, Apbb1ip, Apc, Apc2, Apcdd1, Aplf, Apln, Aplp1, Aplp2, Apmap, Apod,
App, Appbp2, Appl2, Aqp4, Aqr, Araf, Arap2, Arap3, Arel1, Arfgap2, Arfgap3, Arfgef2, Arfgef3, Arfip1, Arfip2, Arhgap19, Arhgap20, Arhgap21, Arhgap25, Arhgap26, Arhgap27, Arhgap32, Arhgap33, Arhgap35, Arhgap39,
Arhgap44, Arhgap45, Arhgap5, Arhgdia, Arhgdig, Arhgef10, Arhgef10l, Arhgef12, Arhgef17, Arhgef18, Arhgef2, Arhgef28, Arhgef33, Arhgef4, Arhgef40, Arhgef7, Arhgef9, Arid1a, Arid1b, Arid3c, Arid4b, Arih2, Ark2n, Arl13b, Arl15,
Arl2bp, Arl8a, Arl8b, Armc1, Armc6, Armc8, Armh3, Arnt2, Arpc1a, Arpc5l, Arpin, Arpp19, Arpp21, Arrb1, Arrb2, Arrdc3, Arsa, Arsb, Arsi, Art3, Arvcf, Arx, Arxes1, Arxes2, Asah2,
Asap1, Asap2, Asb10, Asb14, Ash2l, Asic1, Asns, Aspa, Asphd2, Aspscr1, Asrgl1, Ass1, Astn1, Astn2, Asxl1, Asxl2, Atat1, Atcay, Ate1, Atf5, Atf6, Atg10, Atg101, Atg13, Atg16l1,
Atg16l2, Atg4b, Atg4c, Atg5, Atg7, Atg9a, Atic, Atl1, Atm, Atosa, Atp11a, Atp11b, Atp13a1, Atp1a1, Atp1a2, Atp1a3, Atp1b1, Atp1b2, Atp1b4, Atp23, Atp2a3, Atp2b2, Atp2c2, Atp5f1a, Atp5if1,
Atp5mf, Atp5mk, Atp6ap1, Atp6ap2, Atp6v0a1, Atp6v0a2, Atp6v0c, Atp6v0d1, Atp6v1a, Atp6v1e1, Atp6v1f, Atp6v1g2, Atp7a, Atp8a1, Atp8a2, Atp9a, Atpaf1, Atr, Atrn, Atrnl1, Atrx, Atxn1, Atxn1l, Atxn2, AU021092,
AU040320, Auh, Aunip, Avil, Avl9, AW549877, Awat1, B3gat3, B4galt2, Babam1, Bacc1, Bace1, Bace2, Bad, Bag1, Bag3, Bag4, Bag5, Baiap2, Baiap2l2, Baiap3, Banp, Bap1, Barx1, Batf3,
Baz1b, Baz2a, Bbof1, Bcan, Bcap29, Bcar1, Bcas1, Bcas2, Bcat1, Bccip, Bckdk, Bcl11a, Bcl11b, Bcl2l2, Bcl7b, Bcl7c, Bcl9, Bclaf1, Bcor, Bcr, Bdh1, Becn1, Begain, Bend3, Bex1,
Bex2, Bex6, Bicd1, Bicd2, Bicral, Bid, Bin1, Bin2, Birc2, Birc6, Bloc1s1, Bloc1s2, Bltp1, Bltp2, Bltp3b, Blvra, Bmal1, Bmerb1, Bmp2k, Bmp6, Bmp8b, Bmpr1a, Bmpr2, Bmyc, Bnip1,
Boc, Bola2, Borcs5, Borcs7, Brcc3dc, Brd2, Brd8, Bri3, Brinp1, Brinp2, Brk1, Brox, Brpf1, Brsk1, Brsk2, Brwd1, Bscl2, Bsdc1, Bsg, Bsn, Bsph1, Btbd10, Btbd17, Btbd7, Btf3,
Bzw1, C130074G19Rik, C1galt1c1, C1qb, C1ql4, C1qtnf4, C2cd2, C2cd2l, C2cd4c, C2cd5, C5ar2, Ca1, Ca10, Ca11, Ca14, Ca8, Caap1, Cab39l, Cables1, Cacna1a, Cacna1b, Cacna1c, Cacna1d, Cacna1e, Cacna1h,
Cacna2d1, Cacna2d2, Cacna2d3, Cacnb1, Cacnb4, Cacng2, Cacng3, Cacng4, Cacng5, Cacng7, Cacng8, Cacybp, Cad, Cadm1, Cadm2, Cadm3, Cadm4, Cadps, Cadps2, Calb1, Calb2, Calcoco1, Calcr, Calm1, Calm2,
Calm3, Caly, Camk1d, Camk2a, Camk2b, Camk2d, Camk2g, Camk2n1, Camk2n2, Camk4, Camkk1, Camkk2, Camkv, Caml, Camp, Camsap1, Camsap2, Camsap3, Camta2, Cap2, Capn1, Capn13, Capn5, Capn8, Caprin1,
Capza1, Capzb, Card9, Carf, Carm1, Carmil1, Carmil2, Carmil3, Cartpt, Cask, Caskin1, Casp2, Casp3, Casp8ap2, Castor2, Catip, Catsper2, Cbarp, Cbfb, Cbl, Cbln1, Cbs, Cbx3, Cbx5, Cc2d1a,
Ccar1, Ccbe1, Ccdc120, Ccdc124, Ccdc136, Ccdc174, Ccdc186, Ccdc28b, Ccdc39, Ccdc42, Ccdc50, Ccdc51, Ccdc6, Ccdc85a, Ccdc87, Ccdc91, Ccdc92, Cck, Ccl25, Ccna1, Ccne2, Ccnjl, Ccnt2, Ccr9, Ccs,
Ccsap, Ccser2, Cct7, Ccz1, Cd163, Cd200, Cd200r4, Cd209c, Cd2bp2, Cd300a, Cd300ld3, Cd300lg, Cd33, Cd38, Cd4, Cd44, Cd47, Cd59b, Cd82, Cd9, Cd99l2, Cda, Cdc16, Cdc23, Cdc26,
Cdc27, Cdc37l1, Cdc40, Cdc42bpa, Cdc42ep1, Cdc42se2, Cdh10, Cdh11, Cdh13, Cdh15, Cdh2, Cdh23, Cdh6, Cdh8, Cdhr1, Cdhr2, Cdhr3, Cdipt, Cdk14, Cdk15, Cdk16, Cdk18, Cdk19, Cdk5, Cdk5r2,
Cdkl4, Cdkl5, Cdkn1b, Cdkn2aip, Cdr2l, Cds1, Ceacam16, Cebpd, Cebpz, Celf1, Celf2, Celf3, Celsr2, Cemip2, Cend1, Cenpc1, Cenpv, Cep104, Cep126, Cep131, Cep170, Cep170b, Cep41, Cep44, Cep76,
Cerk, Cers4, Cetn2, Cfap20, Cfap210, Cfap36, Cfap418, Cfap58, Cfap70, Cfap77, Cfi, Cfl1, Cfl2, Cgas, Chchd1, Chd5, Chd6, Chd8, Chga, Chgb, Chic2, Chkb, Chl1, Chm, Chmp2a,
Chmp2b, Chmp7, Chn2, Chodl, Chp2, Chrm1, Chrm2, Chrm3, Chrm4, Chrm5, Chrna4, Chst11, Chst15, Chst7, Chst8, Chst9, Chsy3, Ciao1, Ciao2a, Cib2, Cibar2, Cilk1, Cimap1d, Cipc, Cit,
Ckap2, Ckb, Ckmt1, Clasp1, Clasrp, Clcn2, Clcn6, Cldn11, Cldn12, Cldn14, Cldn5, Cldnd1, Clec16a, Clec2l, Clgn, Clic6, Clip3, Clk1, Clk2, Clk3, Clmn, Clnk, Clns1a, Clpb, Clpsl2,
Clrn2, Clstn1, Clstn2, Clstn3, Cltb, Cltc, Cluh, Clvs1, Clvs2, Cmas, Cmklr1, Cmpk1, Cmtm3, Cmtm4, Cmtm5, Cnbp, Cndp2, Cnga1, Cnksr2, Cnksr3, Cnnm1, Cnnm2, Cnnm3, Cnnm4, Cnot10,
Cnot11, Cnot2, Cnot3, Cnot4, Cnot6, Cnot7, Cnp, Cnr1, Cnrip1, Cnst, Cntfr, Cntn1, Cntn2, Cntn3, Cntn4, Cntnap1, Cntnap2, Cntnap4, Cntnap5a, Cntrl, Coa3, Coa5, Cobl, Cog1, Cog4,
Cog6, Cog7, Cog8, Col24a1, Commd1, Commd10, Commd6, Commd7, Commd9, Comtd1, Copa, Copg2, Coprs, Cops5, Cops7b, Coq4, Coq5, Coq8a, Coro1a, Coro1c, Coro2b, Coro7, Cox11, Cox18, Cox4i2,
Cox7a1, Cox8a, Coxfa4, Cpe, Cpeb2, Cpeb3, Cpeb4, Cplx1, Cplx2, Cplx3, Cpne2, Cpne4, Cpne5, Cpne6, Cpne7, Cpne8, Cpne9, Cpox, Cpped1, Cpsf6, Cpsf7, Cpt1a, Cpt1c, Cptp, Cpvl,
Cracd, Cracr2a, Crebbp, Creg2, Creld1, Crh, Crhr2, Crip1, Crk, Crkl, Crlf3, Crmp1, Crnkl1, Crocc, Crot, Crtc1, Cry1, Cry2, Cryab, Crybb1, Cryl1, Crym, Cryzl1, Csdc2, Csf1r,
Csk, Csmd1, Csmd3, Csnk1a1, Csnk1d, Csnk1e, Csnk1g3, Csnk2a2, Cspg4, Cspg5, Cstf2t, Cstf3, Cstpp1, Ctbp2, Ctcfl, Ctdp1, Ctnna2, Ctnna3, Ctnnbip1, Ctnnbl1, Ctnnd1, Ctnnd2, Ctr9, Ctsf, Ctss,
Cttn, Cttnbp2, Cttnbp2nl, Ctu2, Cuedc2, Cul1, Cul5, Cul7, Cul9, Cux1, Cuzd1, Cwc15, Cwc27, Cwf19l2, Cx3cl1, Cx3cr1, Cxcl14, Cyb561, Cyb561d1, Cyct, Cyfip2, Cygb, Cyld, Cyp11b2, Cyp20a1,
Cyp2b19, Cyp2b9, Cyp2c38, Cyp2c39, Cyp2c40, Cyp46a1, Cyp51, Cyp7b1, Cyria, Cys1, Cystm1, Cyth1, Cyth2, Cyyr1, D130043K22Rik, D5Ertd579e, D630045J12Rik, Daam1, Daam2, Dab2ip, Dact3, Dagla, Daglb, Dao, Dapk1,
Dapl1, Dars2, Daxx, Dbf4, Dbh, Dbi, Dbn1, Dbndd1, Dbndd2, Dcaf12, Dcaf5, Dcaf7, Dcc, Dcdc2a, Dclk1, Dclk2, Dcp1b, Dcp2, Dcst1, Dcstamp, Dctn2, Dctn6, Dcun1d2, Dcun1d4, Dcx,
Ddah1, Ddb1, Ddc, Ddhd1, Ddhd2, Ddit4, Ddn, Ddrgk1, Ddx17, Ddx24, Ddx27, Ddx28, Ddx3x, Ddx3y, Ddx42, Def6, Defa23, Defa31, Defb25, Dennd10, Dennd11, Dennd1a, Dennd1b, Dennd3, Dennd4b,
Dennd5a, Dennd5b, Dennd6b, Depdc5, Derpc, Des, Desi1, Dgkb, Dgke, Dgkg, Dgkz, Dhcr24, Dhfr, Dhps, Dhrs1, Dhrs13, Dhrsx, Dhtkd1, Dhx32, Dhx34, Dhx36, Dhx57, Dhx8, Dhx9, Diaph1,
Dido1, Dio2, Dip2a, Dip2b, Dipk1b, Dipk1c, Diras1, Diras2, Disp2, Disp3, Dixdc1, Dkc1, Dlat, Dlc1, Dlg1, Dlg2, Dlg3, Dlg4, Dlgap1, Dlgap2, Dlgap3, Dlgap4, Dlx1, Dmac2, Dmac2l,
Dmpk, Dmrt1, Dmrtc2, Dmtn, Dmwd, Dmxl2, Dnaaf19, Dnaaf3, Dnaaf5, Dnai3, Dnai7, Dnaja4, Dnajb1, Dnajb11, Dnajb2, Dnajb6, Dnajc10, Dnajc15, Dnajc16, Dnajc19, Dnajc2, Dnajc25, Dnajc27, Dnajc5, Dnajc6,
Dnajc9, Dnal1, Dnd1, Dner, Dnlz, Dnm1, Dnm3, Doc2b, Dock10, Dock11, Dock2, Dock3, Dock4, Dock5, Dock7, Dock9, Dok6, Dop1b, Dph6, Dpm1, Dpm3, Dpp10, Dpp6, Dpp8, Dpp9,
Dpy19l1, Dpy19l4, Dpysl2, Dpysl3, Dpysl4, Dpysl5, Dr1, Drap1, Drc1, Drc10, Drc11l, Drc5, Drd1, Drg1, Drgx, Drp2, Dscc1, Dsel, Dsp, Dst, Dtna, Dtx3, Dtx3l, Dtymk, Dusp15,
Dusp22, Dusp23, Dusp28, Dusp8, Dym, Dync1h1, Dync1i1, Dync1li1, Dync1li2, Dync2h1, Dynll1, Dynll2, Dynlrb1, Dynlt2a3, Dynlt3, Dynlt5, Dyrk1a, Dzank1, Dzip3, E2f4, Ebag9, Ece2, Ecel1, Eda, Edf1,
Eef1a2, Eef1akmt1, Eef1akmt2, Eef1e1, Eef1ece2, Eef2k, Eefsec, Efcab10, Efcab6, Efcab7, Efhb, Efhc2, Efhd2, Efna2, Efnb1, Efnb2, Efnb3, Efr3b, Egflam, Egfr, Ehbp1, Eid2, Eif1ad, Eif2a, Eif2b1,
Eif2b2, Eif2b5, Eif3b, Eif3i, Eif4b, Eif4e, Eif4e2, Eif4enif1, Eif4g1, Eif4g3, Eif4h, Eif5a, Eif5a2, Eipr1, Elane, Elapor2, Elavl1, Elavl3, Elavl4, Elf3, Elfn2, Elk4, Elmo1, Elmo2, Elmod1,
Elmod2, Elp3, Elp4, Emb, Emc1, Emc8, Emcn, Emd, Eml1, Eml3, Emsy, Emx1, Emx2, Enah, Endod1, Endog, Eng, Enho, Eno1, Eno1b, Eno2, Enoph1, Enpp2, Enpp4, Enpp5,
Enpp6, Ensa, Entpd2, Entpd4, Entpd4b, Entr1, Entrep2, Entrep3, Eny2, Eomes, Ep300, Ep400, Epas1, Epb41, Epb41l1, Epb41l2, Epb41l3, Epc1, Epdr1, Epg5, Epha10, Epha2, Epha4, Epha6, Epha7,
Ephb2, Ephb3, Ephx1, Epm2aip1, Epn1, Epn2, Epn3, Eps15l1, Eps8, Eps8l2, Erbb4, Erbin, Erc1, Erc2, Ercc4, Ercc6, Erg, Ergic3, Erh, Erhrt-ps, Eri3, Ermn, Ermp1, Ero1a, Erp29,
Erp44, Espl1, Esr2, Esrra, Esrrb, Esrrg, Esyt3, Etfa, Etl4, Etnk1, Etnk2, Etv1, Etv3, Eva1b, Eva1c, Evc, Evl, Ewsr1, Exoc3, Exoc5, Exoc6, Exoc6b, Exoc7, Exog, Exosc1,
Exosc2, Exosc3, Exosc6, Exosc9, Ext2, Extl1, F2r, F2rl2, F3, F8a, Faah, Faap20, Fabp6, Fabp7, Fads6, Faf2, Faim, Faim2, Fam107b, Fam110b, Fam120a, Fam120b, Fam120c, Fam135b, Fam149b,
Fam163a, Fam163b, Fam168a, Fam168b, Fam169a, Fam171a2, Fam171b, Fam174c, Fam187b, Fam193b, Fam209, Fam234b, Fam241a, Fam241b, Fam53b, Fam53c, Fam81a, Fam89b, Fam91a1, Fam98b, Farp1, Fastkd1, Fastkd5, Fat2, Fat3,
Fat4, Fbll1, Fbxl15, Fbxl16, Fbxl20, Fbxl21, Fbxl4, Fbxo10, Fbxo2, Fbxo21, Fbxo22, Fbxo28, Fbxo31, Fbxo38, Fbxo44, Fbxo7, Fbxo9, Fcho1, Fchsd2, Fdps, Fdx1, Fdx2, Fech, Fem1al, Fer,
Ferry3, Fez1, Ffar1, Fgd1, Fgd3, Fgd4, Fgd6, Fgf1, Fgf12, Fgfr1, Fgfr1op2, Fgfr2, Fgfr3, Fhdc1, Fhip1b, Fhit, Fhl2, Fhl3, Fhod3, Fibp, Fip1l1, Fitm2, Fkbp15, Fkbp1b, Fkbp4,
Fkbp5, Flcn, Flnc, Flot2, Flt1, Flvcr1, Flywch1, Fmc1, Fmn2, Fmnl1, Fmnl3, Fmr1, Fmr1nb, Fn3k, Fn3krp, Fnbp1, Fnbp1l, Fndc5, Fnip1, Fnip2, Focad, Folh1, Foxd4, Foxf2, Foxj2,
Foxj3, Foxk2, Foxl1, Foxr2, Fpr2, Fras1, Frmd4a, Frmd4b, Frmd5, Frmd6, Frmpd1, Frmpd4, Frrs1l, Fry, Fsd1, Fst, Fstl4, Fstl5, Fto, Fubp1, Fus, Fut8, Fxr1, Fxyd6, Fyn,
Fyttd1, Fzd8, G3bp1, G3bp2, G6pc3, G6pdx, Gabarapl1, Gabarapl2, Gabbr1, Gabbr2, Gabra1, Gabra3, Gabra6, Gabrb2, Gad1, Gad2, Gak, Galns, Galnt13, Galnt16, Galnt6, Galr1, Galr2, Galr3, Ganab,
Gap43, Gapdh, Gapvd1, Garem1, Garnl3, Gas2l1, Gas2l2, Gas7, Gata4, Gatad1, Gatad2a, Gatc, Gatd1, Gba1, Gba2, Gbp3, Gbp4, Gbx2, Gca, Gcat, Gcc2, Gcdh, Gcgr, Gch1, Gchfr,
Gcm2, Gcn1, Gdap1, Gde1, Gdnf, Gdpd1, Gemin5, Get1, Get4, Gfap, Gfer, Gfm2, Gfod1, Gfra2, Gga3, Ggact, Ggct, Ggps1, Ggt7, Ghrhr, Gid4, Gigyf1, Gigyf2, Gipc1, Gipr,
Git1, Gja1, Gja3, Gjc2, Gjc3, Gjd2, Gjd4, Gk, Gkn3, Gla, Glb1, Glb1l3, Gldc, Glod4, Glp1r, Glra3, Glrb, Glrx2, Glrx3, Glud1, Glul, Glycam1, Glyr1, Gm11437, Gm27179,
Gm28040, Gm28635, Gm42416, Gm44511, Gm4922, Gmds, Gmppa, Gmpr, Gmpr2, Gmps, Gna12, Gna13, Gnai1, Gnal, Gnao1, Gnaq, Gnas, Gnaz, Gnb2, Gnb4, Gnb5, Gng13, Gng2, Gng3, Gng4,
Gng7, Gnl1, Gnpda2, Gnptab, Gns, Golga1, Golga5, Golga7, Golga7b, Golim4, Golm2, Golt1b, Gon4l, Gopc, Gorab, Gorasp1, Gosr1, Gosr2, Got1, Got1l1, Got2, Gpank1, Gpatch2, Gpatch2l, Gpatch8,
Gpc1, Gpc6, Gpcpd1, Gpd1, Gpd1l, Gpd2, Gper1, Gphn, Gpm6a, Gpm6b, Gpr132, Gpr139, Gpr141, Gpr151, Gpr158, Gpr161, Gpr162, Gpr3, Gpr37l1, Gpr50, Gpr75, Gprasp1, Gprasp2, Gprc5b, Gprin1,
Gprin3, Gps2, Gpsm1, Gpsm2, Gpt2, Gramd1a, Gramd1b, Gramd2a, Grap, Greb1l, Gria1, Gria2, Gria3, Gria4, Grid1, Grid2, Grid2ip, Grik2, Grik3, Grin1, Grin2a, Grin2b, Grin2c, Grin2d, Grin3a,
Grip1, Gripap1, Grk2, Grk3, Grk4, Grk5, Grk6, Grm1, Grm3, Grm4, Grm5, Grm7, Grn, Grsf1, Grxcr1, Grxcr2, Gsc2, Gsdme, Gsk3a, Gspt2, Gsta1, Gsta3, Gstm7, Gtf2a1, Gtf2b,
Gtf2i, Gtf2ird2, Gucy1a1, Gucy1b1, Gxylt1, Gys1, H1f4, H1f6, H2ac15, H4c1, H4c11, H4c12, H4c14, H4c17, H4c18, H4c2, H4c3, H4c4, H4c6, H4c8, H4c9, H4f16, Habp4, Hace1, Hadha,
Haghl, Hapln1, Hapln2, Hapln4, Hapstr1, Has3, Hat1, Hcar1, Hcfc1, Hcn1, Hcn2, Hcn3, Hcn4, Hcst, Hdac11, Hdac2, Hdac3, Hdac4, Hdac5, Hdac6, Hdac9, Hdlbp, Heatr3, Heatr5a, Heatr5b,
Hebp2, Hecw1, Hecw2, Helb, Hepacam, Heph, Herc4, Hes2, Hesx1, Hexa, Hexb, Hexim2, Hfe, Hgf, Hgs, Hid1, Hif3a, Hikeshi, Hip1, Hip1r, Hipk1, Hipk3, Hipk4, Hivep2, Hivep3,
Hlcs, Hmga1, Hmga1b, Hmga2, Hmgn3, Hmx3, Hnrnpa0, Hnrnpa1, Hnrnpa2b1, Hnrnpa3, Hnrnpab, Hnrnpc, Hnrnpd, Hnrnpdl, Hnrnpf, Hnrnph1, Hnrnph2, Hnrnpk, Hnrnpl, Hnrnpu, Hnrnpul1, Hnrnpul2, Homer1, Homer3, Hook1,
Hopx, Hoxa7, Hoxb2, Hoxc11, Hoxd1, Hp1bp3, Hpca, Hpcal4, Hpgds, Hpse2, Hras, Hrh1, Hrh3, Hrk, Hs1bp3, Hs6st1, Hs6st2, Hs6st3, Hsbp1, Hsbp1l1, Hsd17b11, Hsd17b8, Hsd3b7, Hsp90aa1, Hsp90ab1,
Hspa12a, Hspa14, Hspa1a, Hspa1l, Hspa2, Hspa4, Hspa5, Hspa8, Hspa9, Hspb1, Hspb8, Htr1a, Htr2a, Htr2b, Htr4, Htr5a, Htr5b, Htr7, Htra3, Htra4, Huwe1, Hyal4, Hyal5, Hycc1, Hycc2,
Hyou1, Hypk, I830077J02Rik, Iah1, Ica1, Icam5, Idh1, Idh3g, Ifitm10, Ifna11, Ifna13, Ifna6, Ifng, Ift122, Ift140, Ift172, Ift22, Ift25, Ift74, Igdcc4, Igsf1, Igsf11, Igsf8, Igsf9b, Igtp,
Ik, Ikzf2, Ikzf4, Il10, Il11ra2, Il11ra2-2, Il11ra2-3, Il11ra3, Il16, Il17ra, Il17rd, Il18, Il1rapl1, Il1rapl2, Il22ra1, Il25, Il27, Ildr2, Ilf2, Ilf3, Ilrun, Immt, Impa1, Impa2, Impact,
Impdh1, Impdh2, Ina, Inf2, Ing1, Ing5, Ino80b, Inpp4a, Inpp5b, Inpp5e, Inpp5f, Inpp5j, Insc, Insig1, Insig2, Insrr, Insyn2a, Ints1, Ints10, Intu, Ipcef1, Iqcf5, Iqsec1, Iqsec2, Iqsec3,
Iqub, Irf2bp1, Irf2bpl, Irgm1, Irgq, Irs1, Irs2, Irx1, Irx2, Irx5, Islr2, Ist1, Isy1, Isyna1, Itch, Itfg1, Itga2b, Itga4, Itga9, Itgal, Itgam, Itgb1bp1, Itgb3, Itgb5, Itgb8,
Itih5, Itm2b, Itm2c, Itpka, Itprid2, Itprip, Itpripl2, Itsn1, Jag2, Jakmip1, Jakmip3, Jam2, Jam3, Jazf1, Jcad, Jmjd6, Jmy, Josd2, Jph1, Jph2, Jph3, Jpt1, Jrkl, Jun, Junb,
Kalrn, Kank2, Kank4, Kansl1, Kansl1l, Kansl3, Kat6b, Katnb1, Katnip, Kazn, Kbtbd8, Kcmf1, Kcna1, Kcna2, Kcna3, Kcna4, Kcna6, Kcna7, Kcnab1, Kcnab2, Kcnab3, Kcnb1, Kcnb2, Kcnc1, Kcnc2,
Kcnc3, Kcnd1, Kcnd2, Kcnd3, Kcnf1, Kcnh1, Kcnh2, Kcnh3, Kcnh5, Kcnh7, Kcnip2, Kcnip3, Kcnip4, Kcnj10, Kcnj2, Kcnj3, Kcnj4, Kcnj6, Kcnj8, Kcnj9, Kcnk1, Kcnk2, Kcnk4, Kcnk7, Kcnk9,
Kcnma1, Kcnn2, Kcnn3, Kcnq2, Kcnq3, Kcnq5, Kcns1, Kcns3, Kcnt1, Kctd1, Kctd12, Kctd16, Kctd21, Kctd4, Kctd8, Kdm1a, Kdm2a, Kdm2b, Kdm3b, Kdm5a, Kdm5b, Kdm5c, Kdm7a, Kdsr, Keap1,
Khdrbs1, Khdrbs2, Khdrbs3, Khk, Khnyn, Khsrp, Kif16b, Kif17, Kif1a, Kif1b, Kif1c, Kif21a, Kif21b, Kif2a, Kif3a, Kif3b, Kif3c, Kif4, Kif5a, Kif5b, Kif5c, Kif7, Kifbp, Kifc2, Kifc3,
Kiss1, Kit, Kiz, Kl, Klb, Klc1, Klc3, Klf12, Klf2, Klf3, Klhdc10, Klhdc7a, Klhl13, Klhl14, Klhl20, Klhl21, Klhl40, Klhl9, Klk11, Klk1b24, Klk1b27, Klk1b3, Klrb1a, Klrd1, Kmt2a,
Kmt2b, Kmt2c, Kmt2d, Kncn, Kndc1, Kpna6, Kpnb1, Kras, Kremen1, Kremen2, Krt1, Krt10, Krt12, Krt14, Krt19, Krt71, Krt75, Krt77, Krt80, Krtap26-1, Krtcap2, Ksr1, Ksr2, Kxd1, Kyat3,
L1cam, L3mbtl1, L3mbtl4, Lacc1, Lag3, Lamp2, Lamtor4, Lamtor5, Lancl1, Lancl2, Large1, Larp1, Larp4b, Larp6, Las1l, Lats1, Lbh, Lbx1, Lca5l, Lcmt2, Lcn2, Lcor, Lcorl, Ldb1, Ldb3,
Ldhb, Lemd2, Lemd3, Letm1, Lgi1, Lgi2, Lgi3, Lgr5, Lhfpl4, Lhfpl7, Lhx6, Lhx8, Lim2, Limch1, Limk1, Lin52, Lin7a, Lin7b, Lin7c, Lingo1, Lipt2, Llgl1, Lmbrd1, Lmbrd2, Lmna,
Lmnb1, Lmnb2, Lmtk2, Lmtk3, Lmx1b, Lnx1, Lonrf1, Lonrf3, Lpar1, Lpar6, Lpgat1, Lpin1, Lpin2, Lpp, Lrch3, Lrcol1, Lrfn1, Lrfn2, Lrfn4, Lrfn5, Lrig2, Lrp11, Lrp1b, Lrp4, Lrp8,
Lrrc24, Lrrc40, Lrrc47, Lrrc4b, Lrrc4c, Lrrc58, Lrrc63, Lrrc7, Lrrc75a, Lrrc8a, Lrrc8b, Lrrc8c, Lrrc8d, Lrrcc1, Lrrd1, Lrriq4, Lrrn3, Lrrtm2, Lrrtm4, Lrsam1, Lsamp, Lsm1, Lsm4, Lsm5, Lsm6,
Lsm7, Lss, Ltn1, Luc7l3, Lurap1, Luzp1, Ly6e, Ly6g5b, Ly6g5c, Ly6g6d, Ly6h, Ly6i, Ly75, Lyg2, Lyn, Lynx1, Lypd2, Lypla1, Lyplal1, Lyrm1, Lyrm7, Lyst, Lzts1, Lzts3, Macf1,
Macrod2, Macroh2a1, Madd, Maea, Mag, Maged1, Magi1, Magi2, Man1b1, Man2a1, Man2a2, Manf, Map10, Map1a, Map1b, Map1lc3a, Map1lc3b, Map2, Map2k4, Map2k5, Map2k6, Map3k10, Map3k12, Map3k13, Map3k15,
Map3k2, Map3k3, Map3k4, Map3k5, Map4, Map4k2, Map4k3, Map4k4, Map6, Map6d1, Map7d1, Map7d2, Map9, Mapk1, Mapk10, Mapk11, Mapk14, Mapk3, Mapk4, Mapk8, Mapk8ip1, Mapk8ip2, Mapk8ip3, Mapk9, Mapkap1,
Mapkbp1, Mapt, Marchf11, Marchf4, Marchf6, Marf1, Mark1, Mark4, Mars2, Mast1, Mast2, Mast3, Matcap2, Matk, Matn3, Matn4, Matr3, Mavs, Mb21d2, Mbd3, Mbd5, Mblac1, Mblac2, Mbnl2, Mbp,
Mc1r, Mc4r, Mc5r, Mcf2l, Mcidas, Mcm3ap, Mcoln1, Mcrip1, Mcrip2, Mcrs1, Mctp1, Mcu, Mcub, Mdga2, Mdh1, Mdm2, Me3, Mea1, Meaf6, Mecp2, Med11, Med12, Med13, Med13l, Med14,
Med17, Med28, Med30, Med31, Mef2a, Mef2b, Mef2c, Mef2d, Megf11, Megf8, Megf9, Mepce, Mertk, Mesd, Mesp1, Mettl1, Mettl13, Mettl14, Mettl16, Mettl17, Mettl24, Mettl3, Mex3c, Mex3d, Mfap3l,
Mfn2, Mfsd6, Mfsd6l, Mgat4e, Mgat5b, Mgll, Mgrn1, Mia3, Mical1, Mical2, Mical3, Micall2, Mid1ip1, Mief1, Mien1, Miga1, Milr1, Mims1, Minar1, Mindy4, Mink1, Mios, Miso1, Mknk1, Mlc1,
Mlf1, Mlf2, Mlip, Mllt11, Mlst8, Mmab, Mme, Mmp17, Mmrn2, Mms19, Moap1, Mob2, Mobp, Mocs2, Mog, Mon1a, Mon1b, Mon2, Morf4l1, Morf4l2, Mpdz, Mphosph10, Mphosph8, Mphosph9, Mplkip
